GO term: metal ion binding
Species: Aspergillus nidulans FGSC A4
Database: Gene Ontology annotations
Description: Binding to a metal ion.
Identifier: GO:0046872
Synonyms: metal binding
Parent terms: is a cation binding
Child terms with annotated genes: magnesium ion binding (64); calcium ion binding (50); alkali metal ion binding (1); transition metal ion binding (745)
Aspect: molecular function
Further genes annotated only to more specific terms: 823
Evidence codes: IBA biological aspect of ancestor; IEA electronic annotation

Genes annotated directly (2):
- ANIA_07588 (ribulose-phosphate 3-epimerase RPE1): enables, IBA
- ANIA_02432 (GroES family chaperonin): enables, IBA

Genes annotated directly: enables, IEA (139):
- ade1 (bifunctional aminoimidazole ribotide synthase/glycinamide ribotide synthase)
- agaA
- AN0369
- AN4404
- ANIA_00193 (thiamine pyrophosphokinase-related protein)
- ANIA_00502 (flavodoxin and radical SAM domain protein)
- ANIA_00627 (FYVE zinc finger domain-containing protein)
- ANIA_00646 (putative regulator of nonsense transcripts)
- ANIA_00692 (Ygr210 GTPase family protein)
- ANIA_00715 (survivin)
- ANIA_00747 (mitochondrial processing peptidase)
- ANIA_00785 (superoxide dismutase sodM)
- ANIA_00792 (uncharacterized protein)
- ANIA_00797 (trifunctional histidinol dehydrogenase/phosphoribosyl-AMP cyclohydrolase/phosphoribosyl-ATP diphosphatase)
- ANIA_00888 (putative JmjC domain protein)
- ANIA_00889 (GTP-binding protein Obg)
- ANIA_00914 (type 2C protein phosphatase PTC6)
- ANIA_00947 (molybdenum cofactor biosynthesis protein cnxABC)
- ANIA_01060 (protein kdmA)
- ANIA_01104 (mitochondrial-processing protease subunit alpha)
- ANIA_01131 (putative cytosolic Cu/Zn superoxide dismutase)
- ANIA_01202 (protein ndxA)
- ANIA_01358 (PP2C family serine/threonine-protein phosphatase)
- ANIA_01390 (copper metallochaperone ATX1)
- ANIA_01403 (porphobilinogen synthase HEM2)
- ANIA_01448 (CCCH zinc finger protein)
- ANIA_01537 (protein hzfA)
- ANIA_01858 (indoleamine 2,3-dioxygenase)
- ANIA_01868 (hydroxyacid-oxoacid transhydrogenase)
- ANIA_01924 (copper fist DNA-binding domain-containing protein)
- ANIA_01931 (stromal membrane-associated protein)
- ANIA_02185 (ribonuclease)
- ANIA_02244 (putative GTP binding protein (Gtp1))
- ANIA_02294 (Elongator subunit ELP3)
- ANIA_02360 (purple acid phosphatase family protein)
- ANIA_02410 (translation initiation factor eIF-2B subunit family protein)
- ANIA_02445 (CFEM domain-containing protein)
- ANIA_02472 (PP2C family serine/threonine-protein phosphatase)
- ANIA_02509 (indoleamine 2,3-dioxygenase)
- ANIA_02526 (ketol-acid reductoisomerase)
- ANIA_02723 (histidinol dehydrogenase family protein)
- ANIA_02933 (putative F-box and JmjC domain protein)
- ANIA_02938 (8-oxo-dGTP diphosphatase)
- ANIA_03035 (putative exonuclease)
- ANIA_03059 (protein pgmA)
- ANIA_03090 (guanine nucleotide-binding protein subunit alpha ganA)
- ANIA_03117 (putative copper resistance-associated P-type ATPase)
- ANIA_03144 (protein vps19)
- ANIA_03447 (putative spindle poison sensitivity protein Scp3)
- ANIA_03505 (uncharacterized protein)
- ANIA_03535 (putative solid-state culture specific protein)
- ANIA_03578 (CCCH zinc finger and SMR domain protein)
- ANIA_03626 (phosphoribosylaminoimidazole carboxylase ADE2)
- ANIA_03689 (RING finger protein)
- ANIA_03822 (NUDIX hydrolase)
- ANIA_03947 (DNA-(apurinic or apyrimidinic site) lyase APN1)
- ANIA_03965 (uncharacterized protein)
- ANIA_04080 (GTP-binding protein RBG1)
- ANIA_04135 (stearoyl-CoA 9-desaturase sdeB)
- ANIA_04174 (lactoylglutathione lyase GLO1)
- ANIA_04272 (DNA repair protein RAD16)
- ANIA_04306 (putative JmjC domain protein)
- ANIA_04462 (pyruvate carboxylase pycA)
- ANIA_04497 (MIZ zinc finger domain protein)
- ANIA_04595 (FG-nucleoporin nup42)
- ANIA_04690 (3-methylcrotonyl-CoA carboxylase subunit mccA)
- ANIA_05178 (alcohol dehydrogenase ADH4)
- ANIA_05199 (methionine aminopeptidase MAP1)
- ANIA_05234 (iron-containing alcohol dehydrogenase)
- ANIA_05357 (CFEM domain-containing protein)
- ANIA_05518 (translation initiation/elongation factor MRX8)
- ANIA_05639 (CFEM domain-containing protein)
- ANIA_05762 (CFEM domain-containing protein)
- ANIA_05804 (DDHD family phospholipase)
- ANIA_05865 (putative GTPase NOG1)
- ANIA_05999 (carbamoyl-phosphate synthase (glutamine-hydrolyzing) CPA2)
- ANIA_06045 (copper chaperone CCS1)
- ANIA_06126 (acetyl-CoA carboxylase ACC1)
- ANIA_06251 (polyphosphatase DDP1)
- ANIA_06307 (legume-like lectin family protein)
- ANIA_06331 (CCCH zinc finger and RRM domain protein)
- ANIA_06402 (uncharacterized protein)
- ANIA_06731 (stearoyl-CoA 9-desaturase sdeA)
- ANIA_06869 (agmatinase)
- ANIA_06922 (translation machinery-associated protein TMA46)
- ANIA_07000 (succinate--CoA ligase (GDP-forming) subunit beta)
- ANIA_07159 (S53 family peptidase)
- ANIA_07201 (S53 family peptidase)
- ANIA_07239 (uncharacterized protein)
- ANIA_07488 (agmatinase)
- ANIA_07604 (DDHD family phospholipase)
- ANIA_07669 (agmatinase)
- ANIA_07711 (ADP-ribose diphosphatase)
- ANIA_08044 (a-pheromone processing metallopeptidase Ste23)
- ANIA_08204 (NAD(+) diphosphatase)
- ANIA_08211 (putative PHD transcription factor (Rum1))
- ANIA_08273 (ubiquinol--cytochrome-c reductase subunit 2)
- ANIA_09108 (indoleamine 2,3-dioxygenase family protein)
- ANIA_09186 (protein aphA)
- ANIA_09362 (zinc finger CCCH domain-containing RNA-binding protein)
- ANIA_09434 (putative zinc metalloprotease)
- ANIA_10006 (uncharacterized protein)
- ANIA_10010 (decapping enzyme complex catalytic subunit DCP2)
- ANIA_10096 (NUDIX hydrolase)
- ANIA_10170 (YchF/Obg family ATPase)
- ANIA_10307 (SH3 domain protein)
- ANIA_10542 (putative JmjC domain protein)
- ANIA_10636 (NUDIX hydrolase)
- ANIA_10656 (uncharacterized protein)
- ANIA_10707 (putative SNF2 family helicase/ATPase)
- ANIA_11009 (putative pyruvate carboxylase)
- ANID_20005 (cytochrome b)
- aromA
- ctpA (protein ygA)
- cwc2 (protein cwc2)
- cwc24
- cyaA
- cym1 (pitrilysin family metalloprotease cym1)
- dph3 (CSL family zinc fnger-containing protein)
- dph4
- dus3 (tRNA dihydrouridine synthase DUS3)
- fpaI (putative methionine aminopeptidase, type I)
- ganB
- hxA (xanthine dehydrogenase hxA)
- hxnS
- idi1 (isopentenyl-diphosphate delta-isomerase IDI1)
- lamA
- mac1 (putative copper-activated transcription factor GRISEA)
- mde1 (methylthioribulose 1-phosphate dehydratase MDE1)
- pan3
- pdeB (3',5'-cyclic-nucleotide phosphodiesterase PDE2)
- ppmA (type 2C protein phosphatase PTC7)
- ptcF (type 2C protein phosphatase PTC5)
- ptcG (type 2C protein phosphatase PTC1)
- pyrABCN
- sod2 (superoxide dismutase sodB)
- sodA
- vps27 (ESCRT-0 subunit protein VPS27)
- yth1 (cleavage polyadenylation factor RNA-binding subunit YTH1)
